Organism: Homo sapiens
Source: Enrichr library Enrichr Users Contributed Lists 2020
Set type: gene lists contributed by users
Resource: https://maayanlab.cloud/Enrichr

Genes (549):
ARRDC3, HID1, DSG2, PADI4, CRYAB, C4B, ARHGEF10, SERPING1, MXRA8, GNAI1, CAMK1, SULF2, CDSN, SFRP5, FRY, C4A, SMOC1, NRIP1, GHR, PARVA, SLC16A6, DCN, CCDC80, HRCT1, HEBP1,
LGALS7B, ADAM15, ARRDC2, CHST4, CSF2RA, ATP10A, HMGN3, THSD4, MYRF, KRT19, ATP6V0E2, OLFML1, PRTN3, KCTD17, NKD1, TDRP, PCDHB9, LRRN1, PRODH, PRR5, DBN1, CDC42EP1, C1QTNF7, KLF14, MGST3,
AVPR1A, LHFPL2, DPP4, HVCN1, OPN3, UPK3B, RRBP1, DSP, GGT3P, EDNRA, PODN, SNTA1, CILP, PAG1, ADAMTS2, CNDP1, TPSB2, THBS3, EGFR, A4GALT, RAB15, RAVER2, COL5A2, EHD2, ADCY5,
CFD, PCDHB10, LRG1, ATP2B4, PLIN4, NPDC1, MEDAG, ACTA2, KCNK1, COL6A2, MFAP4, ITGBL1, WWC1, TFPI, CLSTN2, RTN4RL1, SNCG, CLIC6, TLN2, LRRC4C, CALD1, ANKRD29, PPFIA3, MYCBP2, ABAT,
PHF13, ABI3BP, ST3GAL2, IFNGR1, FXYD3, LRP2, STEAP4, SULT1A2, ZFC3H1, PDGFC, CNR1, ADIPOQ, CCBE1, CERS6, CAV2, SYNE3, C4B_2, GGT2P, SMPD3, FFAR2, S100A6, CD33, PHF8, HTRA3, COL3A1,
ENPP5, PDPN, STEAP2, S100A11, SLC6A13, CERCAM, ADAMTSL2, SCEL, PLAGL1, WASF1, HMGCS2, FGF1, IGFBP2, OLFM1, ANXA8L1, CAST, SCARA5, HIP1, HPGD, CRIP1, NID1, FAM180A, GSTM2, MYRIP, FBXO45,
SERPINB2, SLC43A3, CLDN3, APBA1, APCDD1, HPR, FN1, MAGEB18, VGLL3, RCN1, SNHG18, AMOTL2, KLHL2, FAM114A1, RRAS, DST, PRR5L, SERPINB10, C2, LRRC3, GLTP, GGTLC2, ITIH5, DAB2IP, APOE,
DENND2D, HSPA12A, ZC2HC1A, LBP, ARVCF, BICC1, SULT1A4, KCNIP3, TMEM176A, SLC67A1, PRRC1, CP, LAMC1, RNASE4, ACTN1, CEP250, XBP1, RASGRF2, SCN7A, GNG3, SLIT3, AEBP1, COL1A2, GPT2, FGFR1,
SMIM1, SULF1, KLHL13, ADAMTS10, PHYHIPL, RASGRP4, EZR, SFXN3, ILDR2, CHST2, SLC8A1, AQP5, SLC1A5, KRT8, FOLH1B, MEST, IL1R1, COL4A1, TPSAB1, SUCNR1, GRHL1, NBL1, SDC2, HOXD4, CCR2,
AFAP1L2, SPARC, BMP3, TDRD7, CITED2, LPGAT1, PLOD3, H6PD, CTSC, SLC7A8, ISLR, GLIS3, SGCE, MCAM, EMP1, BNC2, PPL, PDZRN3, WNT9A, MAP1A, HDAC9, PNPLA3, ACKR4, PENK, FCAMR,
BID, RPP25, CCDC152, SORT1, TUBA1B, CCDC166, CYP2S1, PRSS23, FBXO22, ACE, RAP1GAP2, MEIS3P2, FZD5, ABCG4, FKBP5, FADS3, ADAMTS5, SCRN1, GALNT15, TMT1B, IZUMO4, DDR2, CDH3, SLC6A4, EEPD1,
GREM2, SULT1A3, CGN, TIMP4, RASSF7, CHST1, GNB4, TENM4, PHLDB1, SEZ6L, ZNRF2, CTSV, DDX19B, THBD, LSP1, PRRG3, PLXNA3, FMOD, ATXN10, APOL6, GGTLC1, MERTK, PHGDH, ITM2B, VASN,
ADAP2, EHF, HIF3A, HOXD3, CREB3L1, ZBTB16, PRKAG3, MGAM, CACHD1, CACNA1E, XDH, CALML4, NKAIN4, COL6A3, PALM, MFAP5, SDK1, RSPO1, SLC39A8, MEIS3, LEP, BPIFB6, IL33R, LASP1, PRPS1,
HTRA1, TMEM176B, CADPS, ESRP1, NDRG1, PAPPA2, BCL2, PKHD1L1, SLPI, ADRB3, PATE4, ALDH1A3, C7, SIGLEC6, ADGB, USP35, RBP4, UPK1B, GPR156, MC2R, AOC3, FMO2, RNASEL, NAP1L1, ABCA6,
BMF, THSD7A, IGFBP6, LOXL4, GSTA5, TNFRSF11B, DRAM1, DMKN, RGS7BP, PYGB, SULT1A1, CPNE2, GGT5, COL5A1, RASL11B, FNDC3B, RBMS3, ZFAND3, SEC24D, ALB, FGF2, ADAM33, PPP1R1B, SLC38A1, MSLN,
EBF1, MEIS3P1, TSPAN5, ASPH, GLB1L2, CDYL2, MICOS10-NBL1, TPPP3, GSTA1, GRAMD4, CHRDL1, SPOCK2, DOCK11, MST1R, TMEM43, FZD4, PDIA4, TRHDE, DCST1, LXN, FOLH1, CFB, RGSL1, EHD3, ADRA2A,
CD248, TMEM182, LYVE1, RTN2, FAR1, EPCAM, PSMB11, PROKR1, LOX, TSPAN17, SYNPO2, EFEMP1, SLC5A3, MYO1C, PTGIS, TMEM151A, CERS4, SMO, LAMC2, TUBA1A, DUSP9, IGFBP5, ROCK2, ENPEP, HOXB5,
GSTA2, LRP1, LGALS7, ECM1, ZEB2, SLC2A13, INHBB, KCNJ15, SEMA5A, KLHDC8B, GGT1, INMT, PID1, TRPV1, C1QTNF1, FADS1, ANXA8, SMIM5, GATA5, FMR1, HEPH, FHL5, GLT8D2, ESYT1, PTGS1,
CHML, TSHZ2, ANTXR2, NPR3, SMARCA2, RPS6KA3, HP, GGTLC3, SLC7A10, PRR16, MAP3K7CL, COL15A1, OXTR, CREBRF, CMKLR1, CACNG7, SLC10A6, FLRT2, ATP11A, ELN, DTNA, LTBP1, EEF2K, AGT, TRPV4,
CBX6, KRT18, CSF1, GOLGB1, C6, RET, TRABD2B, STC2, ALDH1A1, COL4A2, CLU, LRPAP1, ITGAE, FLNA, WDSUB1, OGN, DPT, TSPAN8, ETV5, LSR, COL18A1, KRT7, ST6GALNAC5, PKP2, AHNAK,
NNAT, GPM6A, COL6A1, IGF1, SULT1E1, TIMD4, GLI2, ITGB5, WSCD2, GLB1L, SRPK2, THBS2, PXDN, DNASE2B, FBN1, GSN, CTSL, ABCC3, TIMP2, SRPX2, IL18, FAM107A, ANGPT2, SERPINE1, NNT,
PTCH2, SOX11, OSMR, IGFBP4, ALOX5, GSTT1, WFDC1, GSTA3, DKK3, KCNS3, FAM174B, THBS1, HSPB7, RARRES2, FGF13, PAPSS2, RAD50, UTRN, ADAMTSL4, VIM, GJB5, PERP, NOD1, IGFBP7

Gene set: eWAT White +
